ZFP90 (ZFP90 zinc finger protein)
Homo sapiens, ChEA3, GTEx co-expression library

Content: the 300 genes whose expression follows the factor's most closely across GTEx samples

Co-expressed genes (300):
KCTD7, ZBED11, FAM66C, IGIP, FAM228B, ZDHHC17, FAM149B1, PSIP1, ZFP28, GPR173, C12orf76, KIDINS220, DDHD2, SPIN1, VPS41, SCRN1, SLC35A4, ZNF470, PTPRA, SEPTIN7, NACAD, ZNF582-DT, AKAP11, TCEAL7, JAKMIP2,
CEP97, ATF2, RFTN2, TBCB, SLC35A5, GMFB, GET1, SERINC1, ATAT1, MTCL3, ZNF177, ABI2, RAP1GDS1, RUFY3, FMNL2, CLUH, ZC3H12B, CLIP2, CBX1, EHMT2, FAM168A, HCG23, CCP110, ARL3, MAGI2,
AP3M2, MAP9, FAM169A, CEP290, FEZ1, SYT11, TBC1D5, PAAF1, DNAL1, TERF2IP, DSCAML1, AMZ2P1, CLASP2, ZNF667-AS1, AGPAT4, ZFYVE16, PAFAH1B2, KIF3A, DPYSL2, DZIP1, MAGEH1, BEX4, GDI1, GDAP1, GPM6B,
HDGFL3, ZNF471, NALCN, IFT80, FMN2, ZNF610, CNRIP1, CPEB1, NR2F1-AS1, PRELID3A, BRD3OS, KLHL32, ZIM2-AS1, MAP6, BLTP1, MATR3, PRTFDC1, PEA15, ZNF536, PLEKHB1, RAB39B, FAM120C, RREB1, TRAM1L1, SANBR,
ARHGAP33, CPEB1-AS1, ZFP82, NORAD, WASF3, PPP5D1P, GNAZ, CLCN6, TMOD2, CALM2, USP11, TCEA2, CCDC88A, SEC62, TMEFF1, WDFY3-AS2, RUFY2, CEP170, BDNF-AS, MTURN, ZFP14, PHYHIPL, LCA5, LPCAT3, FRA10AC1,
NLGN3, HNRNPAB, PRMT2, GOLM2, ZSCAN26, CPT1C, EIF4G1, RAB28, GNL1, TRIM2, ENOPH1, ICA1L, CHIC1, JAKMIP3, ULK2, FGF1, TUBA1A, PHACTR3, ATG4C, DENND5A, TCEAL2, IFRD2, ARHGAP21, KIF6, TSPYL3,
ABCA2, BEX3, MAPK10, ESRRA, GPRASP3, CEP78, DNAJC6, KHDC1, RAP2A, SEMA4F, MRPS31P5, SALL2, TRAF3IP2-AS1, PACS2, PRKACB, HACE1, TUB, SVIP, MORN4, CASC15, CLIP3, APLP1, ZBTB42, WDR17, PPP2R2B,
FASTKD4, COA5, SLC7A14, B4GALNT4, CEP15, SUGT1, FLAD1, SCD5, PJA1, POU3F3, NLGN1, AP2B1, ZEB2, SEC22C, CRMP1, POU3F2, OMG, CNTN1, CADM2, NAT14, GDF11, PSMD10, LINC00641, CASC2, AMER2,
MRFAP1, GPRASP2, NKIRAS2, SKA2, MPP2, TTC3, GPR19, PCDH9, SPOCK3, GABBR1, ZBTB8B, GPRASP1, MED29, NFASC, EID2B, TRO, ANKIB1, CADM4, TAFA5, PNMA1, ANKS1B, DLST, PCYT1B, DSCAM, LMCD1-AS1,
NKAIN2, LLGL1, LRRC4B, KBTBD6, PMP2, PTPRD, ASPHD1, SCOC, CDK19, ZNF512, INPP5F, MLX, KIAA0408, WDFY3, NLGN2, HMGCLL1, ARB2A, LANCL1, TLCD5, GDF1, GUCD1, APBB1, CORO2B, TTLL7, FAM218A,
LSAMP, ADD3, DNM3, DCLK2, RNFT2, SLITRK2, PEX5L, NDP, NALF1, MARCKSL1, NCAM2, ADGRB3, DNAJC18, HACD3, DENND6B, ALG3, FMR1, TVP23A, MAPK8IP1, KIF1A, ALG1L9P, SOX8, FYN, MTMR7, S100B,
NPAS3, C18orf32, SEC61A2, ZSCAN18, NF1, RBM4B, TSPYL4, STARD3NL, ZNF529, QARS, PODXL2, SPPL2A, SLC22A17, ASB3, PRAF2, FGD5-AS1, CCDC82, RABL2A, NAV3, CNOT11, SEPTIN8, GNAQ, ZNF404, HDHD2, BTBD8
